Relations of Homo sapiens RPRD1A in MSigDB transcription factor motif sets, through Pathway Commons

RPRD1A has its expression controlled by ATF2; ATF3; CREB1; E4F1; JUN; MAZ; PAX4; SREBF1; YY1.